Gene set: PMC5182003 F2
Species: Homo sapiens
Database: Enrichr library PFOCR Pathways 2023
Study: PMC5182003
Set type: genes read from a pathway figure of a published paper
Resource: https://pfocr.wikipathways.org/

Genes (14):
APC, BAD, CASP9, CD44, EGFR, GSK3B, KIT, MDM2, MET, MTOR, MYC, PMAIP1, RAC2, TGFA
